hif-1 (Hypoxia-inducible factor 1;PAS domain-containing protein)
Caenorhabditis elegans, TFLink, small- and large-scale evidence

Targets (624):
dnsn-1 fbxb-72 gna-1 gmeb-1 mce-1 vps-24 drap-1 ndc-80 bag-1 upp-1 mys-1 ears-2 rpn-3 sdc-1 taf-12 dpy-23 algn-14 ubc-25 unc-108 rps-12 zyg-11 mib-1 lin-7 nol-56 rpn-9
ubc-9 rpl-32 chst-1 cyn-10 ethe-1 metl-6 tasp-1 ilkp-1 npr-23 num-1 gpi-1 rbg-3 rict-1 nuo-1 prp-8 gpb-1 cars-1 larp-1 set-21 bmy-1 mrpl-18 col-38 mec-10 ldh-1 malt-1
vps-32.1 emb-1 csb-1 mog-3 spd-5 dnj-19 ipgm-1 ipla-6 unc-115 rps-3A rpl-6 pek-1 rpl-24 eas-1 ccch-1 npp-13 sym-4 hsp-90 cebp-2 bath-42 dnj-13 spc-1 epc-1 rab-14 let-70
rhy-1 rps-15 nrde-2 rps-13 npp-3 rpl-7A atp-3 nhr-135 set-16 rpb-11 dhs-1 dpm-3 tos-1 vnut-1 mrpl-37 hsp-60 fbxb-85 hlh-11 sucl-1 tbc-14 nhr-48 tag-266 dlc-1 pdi-6 hda-6
wip-1 mrps-7 eif-3.B rfc-4 epg-7 cJTB-like rnh-2 nrde-4 nhr-154 hel-1 math-33 cdk-7 rom-4 frm-10 enu-3.1 sdz-1 mvk-1 ima-2 ubc-12 rbg-1 mnk-1 ints-4 drr-2 rab-5 adr-1
vha-12 pyc-1 ubh-4 snx-13 mff-2 mekk-3 ldp-1 snr-2 tbb-1 wrm-1 pinn-1 fust-1 ubql-1 dnj-14 lin-35 spe-46 pck-1 nhr-49 wwp-1 let-721 mak-2 ins-39 mex-1 pfd-4 ttc-4
lin-54 aip-1 srh-89 slc-25A37 eef-1A.1 nduf-2.2 vps-51 hxk-2 sel-12 nipi-3 tmem-107 app-1 ekl-4 rps-28 plp-2 erfa-1 rpsa-1 taf-4 rpl-11.2 nspc-17 mrg-1 arv-1 exos-9 icd-2 gtsf-1
sam-4 hsr-9 chmp-7 cysl-2 hpr-9 nhr-142 imb-3 eef-1G scc-2 sax-2 jhdm-1 copz-1 smcl-1 mrps-21 zip-2 rpl-5 ile-2 nifk-1 hmgs-1 tag-340 fbxa-90 cept-2 cav-2 eif-1 nmat-2
tag-124 col-2 atf-6 nhr-35 rib-2 zfp-3 exoc-7 gbh-1 ubc-3 lcmt-1 mtcu-2 cap-2 rbm-3.2 mcm-10 dld-1 psf-1 attf-2 immt-1 ain-1 skn-1 ucr-2.2 ipla-2 zfp-1 snr-1 mrpl-28
lron-10 ddx-17 rbr-2 ash-2 sri-5 eel-1 cwc-15 rpn-6.1 tufm-2 pck-2 rad-54.L hsp-110 wdr-23 pho-11 nfya-1 ints-8 clsp-1 mog-4 fib-1 lin-9 pptr-2 hyls-1 chaf-2 smu-2 xnd-1
sem-5 cox-5B rpl-3 ekl-6 syf-2 xbp-1 sec-15 nit-1 mig-5 atp-1 rpl-35A pabp-2 col-71 gsp-2 pfs-2 sor-3 lin-59 rps-20 cye-1 sgt-1 zip-3 imb-1 ztf-7 thoc-5 ddp-1
supr-1 sec-12 acdh-9 ppm-1.G pdi-3 pfd-1 rbd-1 vps-45 ant-1.1 rbm-3.1 icd-1 zip-4 efk-1 zyg-1 spd-1 eef-2 cox-6A dhhc-4 vha-13 mpst-3 nhr-40 epn-1 ubxn-2 rpl-22 ccdc-47
exo-1 cyn-4 spcs-3 akap-17A atp-5 cct-7 hex-3 mai-1 eat-16 nsun-1 eif-3.C mdt-22 comt-4 gst-27 rsy-1 rps-24 gbh-2 gfm-1 aipl-1 tatn-1 gst-19 pqn-70 npp-8 glit-1 otub-2
gmps-1 ceh-38 miz-1 rbbp-5 lin-46 algn-5 coq-2 spe-48 gad-1 wdr-5.3 cul-5 cpn-3 usp-14 ftn-1 tub-2 cpsf-1 set-4 sec-3 rpl-14 ahsa-1 copd-1 sco-1 spcs-2 mesp-1 uggt-2
rpl-35 lact-9 rab-11.1 lin-53 mrt-2 nasp-2 dnj-28 cdc-48.1 hlh-30 fln-1 sec-24.1 cest-5.1 rbc-2 ntl-11 cox-5A ubq-1 rpl-10a rpl-39 lmtr-3 oga-1 rpl-28 czw-1 hrpu-2 kvs-3 rps-10
rae-1 exos-8 sec-61.B san-1 lgg-1 nsf-1 vha-8 vig-1 egl-9 cbp-1 hsp-3 cnk-1 rpl-12 hat-1 gly-9 plrg-1 fbxb-58 lpd-2 mut-15 top-2 ctf-4 mdt-19 sbt-1 sms-2 set-26
hcp-6 serp-1.1 calu-2 klc-1 nhr-47 clpp-1 fkb-6 ced-9 gob-1 ego-1 dad-1 rpl-13 rps-23 erfa-3 cel-1 maa-1 npp-6 smc-5 gyf-1 mcrs-1 kin-14 sec-61.G pdi-2 rpa-2 lin-45
ftt-2 prp-19 dhhc-14 his-3 pfd-5 jtr-1 bir-1 atad-3 gsy-1 aka-1 sir-2.2 jmjc-1 pas-1 ari-1.4 jmjd-4 pcn-1 spat-1 ugtp-1 sta-1 nra-2 nep-26 taap-1 npp-14 htz-1 dhs-8
ntl-2.1 ifet-1 nfx-1 pola-1 swp-1 btf-1 pph-4.1 sqd-1 rpl-18A sdhd-1 mppb-1 unc-85 hpo-9 ify-1 pqn-59 ttc-7 dnj-9 snap-1 iff-2 arrd-19 mrps-35 farl-11 abcf-2 cdc-73 cct-1
elpc-2 cyc-2.1 yars-2 pigb-1 cct-8 cdc-14 dagl-2 ech-5 ufd-2 hda-11 apb-1 sas-4 nurf-1 dbt-1 knl-3 pole-1 epg-4 pak-2 duxl-1 egl-30 nipa-1 ndk-1 ppm-2 iscu-1 pcrg-1
acdh-13 lem-2 smu-1 rps-19 eif-3.E aldo-1 rpl-37A hgo-1 sqrd-1 trap-3 mai-2 rpl-4 wapl-1 fau-1 ucr-2.1 crt-1 hmgr-1 rpl-23 nhl-2 acer-1 btbd-10 gpap-1 nhr-57 trap-2 mif-4
hrpk-1 pgk-1 snx-3 atx-2 rps-26 teg-1 rsp-1 fubl-2 let-630 vps-20 mmcm-1 mrck-1 tpp-2 kin-29 ska-3 adss-1 hmg-1.2 rab-7 madf-11 lig-4 rpoa-12 vps-33.1 hxk-1 vpr-1 mdh-1
mev-1 gly-5 taf-7.2 cblc-1 got-1.2 edc-4 eor-2 pccb-1 aex-4 his-4 tre-1 rpl-36A rpl-7 enol-1 zipt-9 vhp-1 osgl-1 sws-1 ufd-3 jmjd-1.2 puf-9 gfi-2 met-1 hsp-1 mrpl-49
rsp-2 cox-6B smc-3 his-1 gcy-33 rps-27A sop-3 algn-6 hpr-17 ubc-6 ced-5 hxk-3 cdk-9 pcca-1 sma-2 pdhk-2 twk-5 kgb-1 rbm-28 cls-2 fce-2 pbs-3 coa-3 pqn-21 srh-2
uggt-1 mre-11 rheb-1 set-2 sdha-1 tin-44 ippk-1 atp-2 lin-38 tag-267 pqn-51 rsr-1 agl-1 spk-1 efl-1 rpl-15 let-607 maph-1.1 fipr-17 cap-1 snx-1 din-1 unk-1 nol-58
